Organism: Homo sapiens
Source: Enrichr library HMDB Metabolites
Set type: enzymes and proteins linked to a metabolite
Resource: http://www.hmdb.ca/downloads

Genes (50):
PLCB2, PLCB1, PRKCI, PRKCB, PLCG2, PLCB3, MOGAT3, DGKH, PLCL2, PRKCG, DGKQ, PRKCZ, DAGLB, DGKB, AWAT1, DGKA, DGKE, PRKCH, PLCL1, PRKCD, PRKCQ, CDS1, PRKD1, PLCD4, DGAT2L6,
PRKD3, DGKK, CDS2, CDIPT, PRKCA, PLCH2, DGKD, PGS1, PRKD2, CHPT1, DGAT2L7P, DGKI, PLCB4, PLCD3, MOGAT2, DAGLA, DGAT2, DGKG, PLCD1, PLCG1, AWAT2, DGKZ, PLCE1, PRKCE, MOGAT1

Set: DG(14:0/14:0/0:0) (HMDB07008)
